# Fbrs

Organism: Mus musculus
Source: miEAA, miRTarBase mature

microRNAs (16):
mmu-miR-466l-5p mmu-miR-466d-5p mmu-miR-1187 mmu-miR-466k mmu-miR-511-3p mmu-miR-466a-5p mmu-miR-297b-5p mmu-miR-466i-5p mmu-miR-5129-5p mmu-miR-466p-5p mmu-miR-297a-5p mmu-miR-466f mmu-miR-297c-5p mmu-miR-466e-5p mmu-miR-1198-5p mmu-miR-491-5p
